# Gaze-evoked horizontal nystagmus

Organism: Homo sapiens
Source: DisGeNET, all sources
Class: Finding

Score 0.1 to 0.3 (10):
CACNA1A, GRM1, ITPR1, KCND3, CACNA1G, SYNE1, SACS, UROC1, BEAN1, SYT14

UMLS: C1853394
